Providencia stuartii: curated Gene Ontology annotations
Source: UniProt-GOA
Evidence codes: EXP inferred from experiment; IMP mutant phenotype; IPI physical interaction

aminoglycoside 2'-N-acetyltransferase activity (molecular function, GO:0047921)
- aac (Aminoglycoside 2'-N-acetyltransferase): enables, EXP PMID:8407825

protein binding (molecular function, GO:0005515)
- tatA (Sec-independent protein translocase protein TatA): enables, IPI with UniProtKB:P46116 PMID:17215357; enables, IPI with UniProtKB:P46116 PMID:25009246
- aarA (Rhomboid protease AarA): enables, IPI with UniProtKB:A1YH68 PMID:17215357; enables, IPI with UniProtKB:A1YH68 PMID:25009246

serine-type peptidase activity (molecular function, GO:0008236)
- aarA: enables, IMP PMID:21439629
